Organism: Caenorhabditis elegans
Source: WormEnrichr library GO Molecular Function GeneRIF
Set type: genes linked to the term through PubMed papers that mention both

Genes (16):
- dapk-1 (Death-associated protein kinase dapk-1;non-specific serine/threonine protein kinase)
- pinn-1 (Peptidyl-prolyl cis-trans isomerase)
- pha-4 (Defective pharyngeal development protein 4)
- rsr-2 (SRRM2 protein homolog rsr-2)
- nrde-2 (Nuclear exosome regulator NRDE2)
- sydn-1 (Synaptic defective enhancer 1)
- psr-1 (Bifunctional arginine demethylase and lysyl-hydroxylase psr-1;JmjC domain-containing protein)
- cel-1 (mRNA guanylyltransferase)
- csr-1 (Piwi domain-containing protein)
- skn-1 (BZIP domain-containing protein;Protein skinhead-1)
- pie-1 (Pharynx and intestine in excess protein 1)
- feh-1 (Amyloid beta A4 precursor protein-binding family B member 2-like;Protein Fe65 homolog)
- ssup-72 (RNA polymerase II subunit A C-terminal domain phosphatase ssup-72)
- set-1 (Histone-lysine N-methyltransferase set-1;SET domain-containing protein)
- cdk-8 (Cyclin-dependent kinase 8)
- cdk-9 (putative cyclin-dependent kinase 9)

Set: RNA polymerase II activity (GO:0001055)
